Organism: Rattus norvegicus
Source: Reactome, Enrichment Map gene sets
Note: members projected from human orthologs

Genes (5):
- Elf3 (E74 like ETS transcription factor 3)
- Notch4 (notch receptor 4)
- Notch3 (notch receptor 3)
- Tmed2 (transmembrane p24 trafficking protein 2)
- Prkci (protein kinase C, iota)

Pathway: Pre-NOTCH Expression and Processing
Identifier: R-RNO-1912422.1
